AMPylase activity
Xenopus laevis, Gene Ontology annotations

Catalysis of the reaction: ATP + protein = diphosphate + adenylyl-protein; mediates the addition of an adenylyl (adenosine 5'-monophosphate; AMP group) to L-serine, L-threonine, and L-tyrosine residues in target proteins.

Identifier: GO:0070733
Synonyms: adenosine monophosphate-protein transferase activity
Parent terms: is a adenylyltransferase activity
Aspect: molecular function
Evidence codes: IEA electronic annotation

Genes annotated directly (2):
- ficd.L (FIC domain containing L homeolog): enables, IEA
- ficd.S (FIC domain containing S homeolog): enables, IEA
